Organism: Homo sapiens
Source: Harmonizome dataset Pathway Commons Protein-Protein Interactions
Set type: interacting protein
Association: protein-protein associations from low-throughput or high-throughput protein-protein interaction data
Measurement: association by data aggregation

Genes (33):
AR CTNNB1 ECT2 ESR1 HNF1A HNRNPA1 LEF1 NCOA4 NR3C1 NRF1 PHF7 RNF6 SMAD1 SMAD4 SMURF1 SMURF2 TAGLN TCF3 TCF4 TENT5A TNFAIP3 UBC UBE2D1 UBE2D2 UBE2D3
UBE2D4 UBE2E1 UBE2E2 UBE2E3 UBE2U UBE2V1 UBE2W VDR

Gene set: RNF14
ring finger protein 14. The protein encoded by this gene contains a RING zinc finger, a motif known to be involved in protein-protein interactions. This protein interacts with androgen receptor (AR) and may function as a coactivator that induces AR target gene expression in prostate. A dominant negative mutant of this gene has been demonstrated to inhibit the AR-mediated growth of prostate cancer. This protein also interacts with class III ubiquitin-conjugating enzymes (E2s) and may act as a ubiquitin-ligase (E3) in the ubiquitination of certain nuclear proteins. Six alternatively spliced transcript variants encoding two distinct isoforms have been reported. [provided by RefSeq, Jan 2011] (NCBI Entrez Gene Database, 9604)
Link: http://www.ncbi.nlm.nih.gov/gene/9604
